Relations of Homo sapiens RHOU in curated interaction databases, through Pathway Commons

RHOU interacts with AAAS (BioGRID) [PMID 31871319]; ABCA3 (BioGRID) [PMID 31871319]; ABCB1 (BioGRID) [PMID 31871319]; ABCC1 (BioGRID) [PMID 31871319]; ABCC5 (BioGRID) [PMID 31871319]; ABCE1 (BioGRID) [PMID 31871319]; ACAD8 (BioGRID) [PMID 26598620]; ACVR1B (BioGRID) [PMID 31871319]; ACVR2A (BioGRID) [PMID 31871319]; ADCY9 (BioGRID) [PMID 31871319]; ADD1 (BioGRID) [PMID 31871319]; ADD3 (BioGRID) [PMID 31871319]; ADGRL2 (BioGRID) [PMID 31871319]; ADIPOR1 (BioGRID) [PMID 31871319]; ADM2 (BioGRID) [PMID 26598620]; AFG3L2 (BioGRID) [PMID 31871319]; AGFG1 (BioGRID) [PMID 31871319]; AHCYL1 (BioGRID) [PMID 31871319]; AHCYL2 (BioGRID) [PMID 31871319]; AKAP12 (BioGRID) [PMID 31871319]; ALG13 (BioGRID) [PMID 26598620]; ANGPT4 (BioGRID) [PMID 26598620]; ANK3 (BioGRID) [PMID 31871319]; ANKRD26 (BioGRID) [PMID 31871319]; ANTXR1 (BioGRID) [PMID 31871319].
RHOU interacts with ANXA4 (BioGRID) [PMID 26598620]; ANXA6 (BioGRID) [PMID 26598620]; AP1S1 (BioGRID) [PMID 26598620]; APP (BioGRID) [PMID 31871319]; ARFGEF3 (BioGRID) [PMID 31871319]; ARHGAP30 (IntAct) [PMID 21565175]; ARHGEF25 (BioGRID) [PMID 26598620]; ARHGEF6 (BioGRID) [PMID 31871319]; ARHGEF7 (BioGRID) [PMID 31871319]; ARL13B (BioGRID) [PMID 31871319]; AS3MT (BioGRID) [PMID 26598620]; ATP11A (BioGRID) [PMID 31871319]; ATP1A1 (BioGRID) [PMID 31871319]; ATP2B1 (BioGRID) [PMID 31871319]; ATP5MG (BioGRID) [PMID 26598620]; ATP6AP1 (BioGRID) [PMID 26598620]; ATP6V1A (BioGRID) [PMID 31871319]; ATP6V1E1 (BioGRID) [PMID 31871319]; BAIAP2 (BioGRID) [PMID 31871319]; BASP1 (BioGRID) [PMID 31871319]; BDNF (BioGRID) [PMID 26598620]; BLTP1 (BioGRID) [PMID 31871319]; BLVRA (BioGRID) [PMID 31871319]; BMAL1 (BioGRID) [PMID 26598620]; BMPR1A (BioGRID) [PMID 31871319].
RHOU interacts with BMPR2 (BioGRID) [PMID 31871319]; BNIPL (BioGRID) [PMID 26598620]; BRF1 (BioGRID) [PMID 26598620]; BRINP3 (BioGRID) [PMID 26598620]; BSG (BioGRID) [PMID 31871319]; C14orf119 (BioGRID) [PMID 26598620]; C1orf226 (BioGRID) [PMID 31871319]; C2CD5 (BioGRID) [PMID 31871319]; CANX (BioGRID) [PMID 31871319]; CASK (BioGRID) [PMID 31871319]; CASKIN2 (BioGRID) [PMID 31871319]; CAV1 (BioGRID) [PMID 31871319]; CAVIN1 (BioGRID) [PMID 31871319]; CBARP (BioGRID) [PMID 31871319]; CCDC8 (BioGRID) [PMID 31871319]; CCDC88A (BioGRID) [PMID 31871319]; CD44 (BioGRID) [PMID 31871319]; CDC123 (BioGRID) [PMID 31871319]; CDC42 (BioGRID) [PMID 31871319]; CDC42BPA (BioGRID) [PMID 31871319]; CDC42BPB (BioGRID) [PMID 31871319]; CDC42EP1 (BioGRID) [PMID 31871319]; CDC42EP4 (BioGRID) [PMID 31871319]; CDCA3 (BioGRID) [PMID 31871319]; CDK5 (BioGRID) [PMID 31871319].
RHOU interacts with CDKL4 (BioGRID) [PMID 26598620]; CEMIP2 (BioGRID) [PMID 31871319]; CERK (BioGRID) [PMID 31871319]; CFAP100 (BioGRID) [PMID 26598620]; CHRNA4 (BioGRID) [PMID 26598620]; CLCN7 (BioGRID) [PMID 31871319]; CLEC7A (BioGRID) [PMID 26598620]; CLTC (BioGRID) [PMID 31871319]; CMPK1 (BioGRID) [PMID 31871319]; CNNM3 (BioGRID) [PMID 31871319]; CNP (BioGRID) [PMID 31871319]; COBL (BioGRID) [PMID 31871319]; CPD (BioGRID) [PMID 31871319]; CPNE3 (BioGRID) [PMID 26598620]; CPNE8 (BioGRID) [PMID 31871319]; CSNK1G3 (BioGRID) [PMID 31871319]; CTCF (BioGRID) [PMID 26598620]; CTNNB1 (BioGRID) [PMID 31871319]; CTNND1 (BioGRID) [PMID 31871319]; CUL5 (BioGRID) [PMID 26598620]; CXADR (BioGRID) [PMID 31871319]; CYFIP1 (BioGRID) [PMID 31871319]; DAB2 (BioGRID) [PMID 31871319]; DACT2 (BioGRID) [PMID 26598620]; DBN1 (BioGRID) [PMID 31871319].
RHOU interacts with DBT (BioGRID) [PMID 31871319]; DDX47 (BioGRID) [PMID 31871319]; DEPDC1B (BioGRID) [PMID 31871319]; DHCR7 (BioGRID) [PMID 31871319]; DHFR (BioGRID) [PMID 31871319]; DLG1 (BioGRID) [PMID 31871319]; DLG5 (BioGRID) [PMID 31871319]; DMRT2 (BioGRID) [PMID 26598620]; DNM2 (BioGRID) [PMID 26598620]; DOK4 (BioGRID) [PMID 26598620]; DSC2 (BioGRID) [PMID 31871319]; DSC3 (BioGRID) [PMID 31871319]; DSG2 (BioGRID) [PMID 31871319]; DST (BioGRID) [PMID 31871319]; EFNB1 (BioGRID) [PMID 31871319]; EFR3A (BioGRID) [PMID 31871319]; EFR3B (BioGRID) [PMID 31871319]; EGFR (BioGRID) [PMID 31871319]; EHBP1 (BioGRID) [PMID 31871319]; EHBP1L1 (BioGRID) [PMID 31871319]; EHD4 (BioGRID) [PMID 31871319]; EIF4B (BioGRID) [PMID 26598620]; ELP5 (BioGRID) [PMID 26598620]; EMC2 (BioGRID) [PMID 26598620]; EPB41L1 (BioGRID) [PMID 31871319].
RHOU interacts with EPB41L3 (BioGRID) [PMID 31871319]; EPB41L5 (BioGRID) [PMID 31871319]; EPCAM (BioGRID) [PMID 31871319]; EPHA2 (BioGRID) [PMID 31871319]; EPHA4 (BioGRID) [PMID 31871319]; EPHA7 (BioGRID) [PMID 31871319]; EPHB4 (BioGRID) [PMID 31871319]; ERBIN (BioGRID) [PMID 31871319]; ERF (BioGRID) [PMID 26598620]; ERO1A (BioGRID) [PMID 26598620]; ESYT1 (BioGRID) [PMID 26598620, 31871319]; ESYT2 (BioGRID) [PMID 31871319]; ETF1 (BioGRID) [PMID 31871319]; EXOC3 (BioGRID) [PMID 31871319]; FADS1 (BioGRID) [PMID 31871319]; FAM110B (BioGRID) [PMID 26598620]; FAM131B (BioGRID) [PMID 31871319]; FAM135A (BioGRID) [PMID 31871319]; FAM83B (BioGRID) [PMID 31871319]; FARP1 (BioGRID) [PMID 31871319]; FARSB (BioGRID) [PMID 31871319]; FASTKD2 (BioGRID) [PMID 31871319]; FBXO28 (BioGRID) [PMID 31871319]; FCHO2 (BioGRID) [PMID 26598620, 31871319]; FERMT2 (BioGRID) [PMID 31871319].
RHOU interacts with FKBP15 (BioGRID) [PMID 26598620]; FLOT1 (BioGRID) [PMID 31871319]; FLOT2 (BioGRID) [PMID 31871319]; FLRT2 (BioGRID) [PMID 31871319]; FLVCR1 (BioGRID) [PMID 31871319]; FMNL1 (BioGRID) [PMID 31871319]; FRS2 (BioGRID) [PMID 31871319]; FTSJ1 (BioGRID) [PMID 31871319]; FYN (BioGRID) [PMID 31871319]; GAB1 (BioGRID) [PMID 31871319]; GALNTL5 (BioGRID) [PMID 26598620]; GANAB (BioGRID) [PMID 31871319]; GIT1 (BioGRID) [PMID 31871319]; GIT2 (BioGRID) [PMID 31871319]; GJA1 (BioGRID) [PMID 31871319]; GLI3 (BioGRID) [PMID 26598620]; GLS (BioGRID) [PMID 31871319]; GNA11 (BioGRID) [PMID 31871319]; GNA13 (BioGRID) [PMID 31871319]; GNAI2 (BioGRID) [PMID 31871319]; GNAS (BioGRID) [PMID 31871319]; GPRC5C (BioGRID) [PMID 31871319]; GPRIN1 (BioGRID) [PMID 31871319]; GPRIN2 (BioGRID) [PMID 26598620]; GRB2 (BIND/IntAct/BioGRID/HPRD) [PMID 15556869, 31871319].
RHOU interacts with GRK6 (BioGRID) [PMID 31871319]; GRWD1 (BioGRID) [PMID 31871319]; H2BC14 (BioGRID) [PMID 26598620]; HCAR1 (BioGRID) [PMID 26598620]; HGS (BioGRID) [PMID 31871319]; HINT3 (BioGRID) [PMID 26598620]; HLA-A (BioGRID) [PMID 31871319]; HNRNPH1 (BioGRID) [PMID 26760575]; HSD17B13 (BioGRID) [PMID 26598620]; HSPA12A (BioGRID) [PMID 31871319]; ID2 (BioGRID) [PMID 26598620]; IFFO1 (BioGRID) [PMID 26598620]; IFNGR1 (IntAct/BioGRID) [PMID 28514442, 31871319, 33961781]; IGF2R (BioGRID) [PMID 31871319]; IGSF3 (BioGRID) [PMID 31871319]; IL17F (BioGRID) [PMID 26598620]; IMMT (BioGRID) [PMID 31871319]; INSM2 (BioGRID) [PMID 26598620]; IP6K2 (IntAct/BioGRID) [PMID 28514442]; IPO5 (BioGRID) [PMID 31871319]; IQGAP1 (BioGRID) [PMID 31871319]; IRS4 (BioGRID) [PMID 31871319]; ITCH (BioGRID) [PMID 31871319]; ITGA5 (BioGRID) [PMID 31871319]; ITGAV (BioGRID) [PMID 31871319].
RHOU interacts with ITGB1 (BioGRID) [PMID 31871319]; ITM2B (BioGRID) [PMID 31871319]; ITM2C (BioGRID) [PMID 31871319]; ITSN1 (BioGRID) [PMID 31871319]; JAK1 (BioGRID) [PMID 31871319]; JAM3 (BioGRID) [PMID 26598620]; JPH1 (BioGRID) [PMID 31871319]; JUP (BioGRID) [PMID 31871319]; KAAG1 (BioGRID) [PMID 26598620]; KIAA1191 (BioGRID) [PMID 26598620]; KIDINS220 (BioGRID) [PMID 31871319]; KIF14 (BioGRID) [PMID 31871319]; KIRREL1 (BioGRID) [PMID 31871319]; KLRC3 (BioGRID) [PMID 26598620]; LAMTOR1 (BioGRID) [PMID 31871319]; LANCL2 (BioGRID) [PMID 26598620]; LARS2 (BioGRID) [PMID 26598620]; LAYN (BioGRID) [PMID 26598620]; LGR4 (BioGRID) [PMID 31871319]; LGR5 (BioGRID) [PMID 31871319]; LLGL1 (BioGRID) [PMID 31871319]; LMO7 (BioGRID) [PMID 26598620]; LNPEP (BioGRID) [PMID 31871319]; LONP1 (BioGRID) [PMID 31871319]; LPCAT1 (BioGRID) [PMID 31871319].
RHOU interacts with LRIG3 (BioGRID) [PMID 31871319]; LRP10 (BioGRID) [PMID 31871319]; LSR (BioGRID) [PMID 31871319]; LYL1 (BioGRID) [PMID 26598620]; LYN (BioGRID) [PMID 31871319]; MACF1 (BioGRID) [PMID 31871319]; MAP2K2 (BioGRID) [PMID 31871319]; MAPKAP1 (BioGRID) [PMID 31871319]; MARCKS (BioGRID) [PMID 26598620, 31871319]; MARCKSL1 (BioGRID) [PMID 31871319]; MARK2 (BioGRID) [PMID 31871319]; MARK3 (BioGRID) [PMID 31871319]; MCAM (BioGRID) [PMID 31871319]; MCM5 (BioGRID) [PMID 31871319]; MCM6 (BioGRID) [PMID 31871319]; MCU (BioGRID) [PMID 31871319]; ME3 (BioGRID) [PMID 26598620]; MET (BioGRID) [PMID 31871319]; MFAP3 (BioGRID) [PMID 31871319]; MICALL1 (BioGRID) [PMID 31871319]; MOS (BioGRID) [PMID 26598620]; MPP7 (BioGRID) [PMID 31871319]; MPRIP (BioGRID) [PMID 31871319]; MRAS (BioGRID) [PMID 26598620]; MRPL15 (BioGRID) [PMID 26598620].
RHOU interacts with MRPL16 (BioGRID) [PMID 31871319]; MTMR1 (BioGRID) [PMID 31871319]; MUC13 (BioGRID) [PMID 31871319]; MYO18A (BioGRID) [PMID 31871319]; MYO1D (BioGRID) [PMID 31871319]; MYO1E (BioGRID) [PMID 31871319]; MYO5A (BioGRID) [PMID 31871319]; MYO6 (BioGRID) [PMID 31871319]; MYOF (BioGRID) [PMID 31871319]; NCK1 (BIND/IntAct/BioGRID/HPRD) [PMID 15556869, 31871319]; NCK2 (IntAct/BioGRID) [PMID 15350535, 16752908, 18086875, 31871319]; NCLN (BioGRID) [PMID 31871319]; NCOA3 (BioGRID) [PMID 31871319]; NCR1 (BioGRID) [PMID 26598620]; NDFIP1 (BioGRID) [PMID 31871319]; NDFIP2 (BioGRID) [PMID 31871319]; NDUFA10 (BioGRID) [PMID 31871319]; NDUFS1 (BioGRID) [PMID 31871319]; NECTIN2 (BioGRID) [PMID 31871319]; NECTIN3 (BioGRID) [PMID 31871319]; NEDD4L (BioGRID) [PMID 31871319]; NEDD8 (BioGRID) [PMID 31871319]; NEO1 (BioGRID) [PMID 31871319]; NETO2 (BioGRID) [PMID 31871319]; NIBAN2 (BioGRID) [PMID 31871319].
RHOU interacts with NISCH (BioGRID) [PMID 31871319]; NMD3 (BioGRID) [PMID 31871319]; NOL6 (BioGRID) [PMID 31871319]; NOS1AP (BioGRID) [PMID 31871319]; NOTCH1 (BioGRID) [PMID 31871319]; NOTCH2 (BioGRID) [PMID 31871319]; NOXA1 (IntAct) [PMID 15556869]; NPM3 (BioGRID) [PMID 26598620]; NR1H2 (BioGRID) [PMID 26598620]; NRBF2 (BioGRID) [PMID 26598620]; NT5DC2 (BioGRID) [PMID 31871319]; NUMB (BioGRID) [PMID 31871319]; NXPH4 (BioGRID) [PMID 26598620]; OCLN (BioGRID) [PMID 31871319]; OLR1 (BioGRID) [PMID 31871319]; OSBPL8 (BioGRID) [PMID 31871319]; OXCT2 (BioGRID) [PMID 26598620]; P4HTM (BioGRID) [PMID 26598620]; PACSIN2 (BioGRID) [PMID 31871319]; PACSIN3 (BioGRID) [PMID 31871319]; PAK1 (BIND/IntAct/BioGRID/HPRD) [PMID 14521508, 15350535, 15556869, 18086875, 26598620, 31871319]; PAK2 (IntAct/BioGRID) [PMID 31871319, 32707033]; PAK3 (BioGRID) [PMID 31871319]; PAK4 (BioGRID) [PMID 26598620]; PALM (BioGRID) [PMID 31871319].
RHOU interacts with PARD3 (BioGRID) [PMID 31871319]; PCDH17 (BioGRID) [PMID 31871319]; PCDH7 (BioGRID) [PMID 31871319]; PCDHGA4 (BioGRID) [PMID 26598620]; PDHX (BioGRID) [PMID 31871319]; PDLIM3 (BioGRID) [PMID 26598620]; PEAK1 (BioGRID) [PMID 31871319]; PFKM (BioGRID) [PMID 31871319]; PGK1 (BioGRID) [PMID 26598620]; PHACTR4 (BioGRID) [PMID 31871319]; PI4K2A (BioGRID) [PMID 31871319]; PI4KA (BioGRID) [PMID 31871319]; PICALM (BioGRID) [PMID 31871319]; PIK3C2A (BioGRID) [PMID 31871319]; PIK3R1 (BioGRID) [PMID 31871319]; PIK3R2 (BioGRID) [PMID 31871319]; PIP5K1A (BioGRID) [PMID 26598620]; PKHD1 (BioGRID) [PMID 31871319]; PKP4 (BioGRID) [PMID 31871319]; PLCG1 (BIND/IntAct/HPRD) [PMID 15556869]; PLD3 (BioGRID) [PMID 31871319]; PLEK (BioGRID) [PMID 26598620]; PLEKHA1 (BioGRID) [PMID 31871319]; PLEKHA5 (BioGRID) [PMID 31871319]; PLOD3 (BioGRID) [PMID 26598620].
RHOU interacts with PLXNA1 (BioGRID) [PMID 31871319]; PLXNB2 (BioGRID) [PMID 31871319]; POT1 (BioGRID) [PMID 26598620]; PPA1 (BioGRID) [PMID 31871319]; PPFIA1 (BioGRID) [PMID 31871319]; PPFIBP1 (BioGRID) [PMID 31871319]; PPIA (BioGRID) [PMID 31871319]; PRB1 (BioGRID) [PMID 26598620]; PRKACA (BioGRID) [PMID 31871319]; PRKCI (BioGRID) [PMID 31871319]; PRORP (BioGRID) [PMID 31871319]; PRPF18 (BioGRID) [PMID 26598620]; PRPS1 (BioGRID) [PMID 31871319]; PRSS21 (BioGRID) [PMID 31871319]; PSMA4 (BioGRID) [PMID 26598620]; PTK2 (IntAct) [PMID 18086875]; PTK2B (IntAct) [PMID 18086875]; PTK7 (BioGRID) [PMID 31871319]; PTPN13 (BioGRID) [PMID 31871319]; PTPRF (BioGRID) [PMID 31871319]; PTPRG (BioGRID) [PMID 31871319]; PTPRJ (BioGRID) [PMID 31871319]; PTPRS (BioGRID) [PMID 31871319]; PXN (BioGRID) [PMID 26598620]; QTRT1 (BioGRID) [PMID 26598620].
RHOU interacts with RAB11FIP1 (BioGRID) [PMID 31871319]; RAB11FIP5 (BioGRID) [PMID 31871319]; RAB1A (BioGRID) [PMID 31871319]; RAB2A (BioGRID) [PMID 31871319]; RAB40A (BioGRID) [PMID 26598620]; RAB7A (BioGRID) [PMID 31871319]; RAB8A (BioGRID) [PMID 31871319]; RAB9A (BioGRID) [PMID 31871319]; RAD51D (BioGRID) [PMID 26598620]; RAI14 (BioGRID) [PMID 31871319]; RALBP1 (BioGRID) [PMID 26598620]; RALGAPA1 (BioGRID) [PMID 31871319]; RALGAPB (BioGRID) [PMID 31871319]; RALY (BioGRID) [PMID 31871319]; RASAL2 (BioGRID) [PMID 31871319]; RASSF1 (BioGRID) [PMID 26598620]; RBIS (BioGRID) [PMID 26598620]; RELL1 (BioGRID) [PMID 31871319]; RHOA (BioGRID) [PMID 31871319]; RICTOR (BioGRID) [PMID 31871319]; RNF130 (BioGRID) [PMID 31871319]; ROBO1 (BioGRID) [PMID 31871319]; ROR2 (BioGRID) [PMID 31871319]; RPL23AP5 (BioGRID) [PMID 26598620]; RPL38 (BioGRID) [PMID 31871319].
RHOU interacts with RPN1 (BioGRID) [PMID 31871319]; RPS12 (BioGRID) [PMID 31871319]; RPS15A (BioGRID) [PMID 26598620]; RPS17P16 (BioGRID) [PMID 26598620]; S100A4 (BioGRID) [PMID 26598620]; SBF1 (BioGRID) [PMID 31871319]; SCRIB (BioGRID) [PMID 31871319]; SDCBP (BioGRID) [PMID 31871319]; SEC14L4 (BioGRID) [PMID 26598620]; SEMA3G (BioGRID) [PMID 26598620]; SEPTIN6 (BioGRID) [PMID 26598620]; SFXN3 (BioGRID) [PMID 31871319]; SH3BP4 (BioGRID) [PMID 31871319]; SIVA1 (BioGRID) [PMID 26598620]; SKIC2 (BioGRID) [PMID 26598620]; SLC12A2 (BioGRID) [PMID 31871319]; SLC12A4 (BioGRID) [PMID 31871319]; SLC12A6 (BioGRID) [PMID 31871319]; SLC12A7 (BioGRID) [PMID 31871319]; SLC19A1 (BioGRID) [PMID 31871319]; SLC1A5 (BioGRID) [PMID 31871319]; SLC20A1 (BioGRID) [PMID 31871319]; SLC20A2 (BioGRID) [PMID 31871319]; SLC22A4 (BioGRID) [PMID 31871319]; SLC25A1 (BioGRID) [PMID 31871319].
RHOU interacts with SLC25A10 (BioGRID) [PMID 31871319]; SLC26A1 (BioGRID) [PMID 26598620]; SLC2A1 (BioGRID) [PMID 31871319]; SLC30A1 (BioGRID) [PMID 31871319]; SLC35B2 (BioGRID) [PMID 31871319]; SLC38A1 (BioGRID) [PMID 31871319]; SLC38A2 (BioGRID) [PMID 31871319]; SLC39A10 (BioGRID) [PMID 31871319]; SLC39A14 (BioGRID) [PMID 31871319]; SLC39A6 (BioGRID) [PMID 31871319]; SLC3A2 (BioGRID) [PMID 31871319]; SLC4A2 (BioGRID) [PMID 31871319]; SLC4A7 (BioGRID) [PMID 31871319]; SLC6A15 (BioGRID) [PMID 31871319]; SLC6A8 (BioGRID) [PMID 31871319]; SLC7A11 (BioGRID) [PMID 31871319]; SLC7A2 (BioGRID) [PMID 31871319]; SLC7A5 (BioGRID) [PMID 31871319]; SLITRK4 (BioGRID) [PMID 31871319]; SLITRK5 (BioGRID) [PMID 31871319]; SMPDL3A (BioGRID) [PMID 26598620]; SNAP23 (BioGRID) [PMID 31871319]; SNAP29 (BioGRID) [PMID 31871319]; SNTB2 (BioGRID) [PMID 31871319]; SNU13 (BioGRID) [PMID 26598620].
RHOU interacts with SNX17 (BioGRID) [PMID 31871319]; SNX3 (BioGRID) [PMID 31871319]; SOX4 (BioGRID) [PMID 26598620]; SPECC1 (BioGRID) [PMID 31871319]; SPINT2 (BioGRID) [PMID 31871319]; SPRY4 (BioGRID) [PMID 31871319]; SPTAN1 (BioGRID) [PMID 31871319]; SPTBN1 (BioGRID) [PMID 31871319]; SPTBN2 (BioGRID) [PMID 31871319]; SPTLC1 (BioGRID) [PMID 31871319]; SRGAP2 (BioGRID) [PMID 31871319]; SRP9 (BioGRID) [PMID 31871319]; SSC4D (BioGRID) [PMID 26598620]; STAM (BioGRID) [PMID 31871319]; STAM2 (BioGRID) [PMID 31871319]; STARD3 (BioGRID) [PMID 31871319]; STEAP3 (BioGRID) [PMID 31871319]; STK11IP (BioGRID) [PMID 31871319]; STOM (BioGRID) [PMID 31871319]; STON2 (BioGRID) [PMID 31871319]; STT3A (BioGRID) [PMID 31871319]; STX10 (BioGRID) [PMID 31871319]; STX12 (BioGRID) [PMID 31871319]; STX16 (BioGRID) [PMID 26598620]; STX3 (BioGRID) [PMID 31871319].
RHOU interacts with STX6 (BioGRID) [PMID 31871319]; STX8 (BioGRID) [PMID 31871319]; STXBP3 (BioGRID) [PMID 31871319]; SYK (BioGRID) [PMID 26598620]; SYT11 (BioGRID) [PMID 31871319]; TBC1D8 (BioGRID) [PMID 31871319]; TCN2 (BioGRID) [PMID 26598620]; TEKT2 (BioGRID) [PMID 26598620]; TFRC (BioGRID) [PMID 31871319]; TGFBR1 (BioGRID) [PMID 31871319]; TIAM1 (BioGRID) [PMID 31871319]; TMEM106A (BioGRID) [PMID 26598620]; TMEM169 (BioGRID) [PMID 26598620]; TMEM237 (BioGRID) [PMID 31871319]; TMEM255B (BioGRID) [PMID 26598620]; TMEM59 (BioGRID) [PMID 31871319]; TMEM9 (BioGRID) [PMID 31871319]; TNFRSF10A (BioGRID) [PMID 31871319]; TNFRSF10B (BioGRID) [PMID 31871319]; TNS3 (BioGRID) [PMID 31871319]; TPM3 (BioGRID) [PMID 31871319]; TPM4 (BioGRID) [PMID 31871319]; TRIM59 (BioGRID) [PMID 26598620]; TRIOBP (BioGRID) [PMID 31871319]; TRMT10C (BioGRID) [PMID 31871319].
RHOU interacts with TRPM7 (BioGRID) [PMID 31871319]; TUBA1B (BioGRID) [PMID 31871319]; TUBB2A (BioGRID) [PMID 31871319]; TXNL1 (BioGRID) [PMID 31871319]; UBAC2 (BioGRID) [PMID 31871319]; UBB (BioGRID) [PMID 31871319]; UGCG (BioGRID) [PMID 31871319]; UNC5B (BioGRID) [PMID 31871319]; USP37 (BioGRID) [PMID 26598620]; USP6NL (BioGRID) [PMID 31871319]; USP9X (BioGRID) [PMID 31871319]; UTP3 (BioGRID) [PMID 26598620]; VAMP3 (BioGRID) [PMID 31871319]; VAMP7 (BioGRID) [PMID 31871319]; VAMP8 (BioGRID) [PMID 31871319]; VANGL1 (BioGRID) [PMID 31871319]; VANGL2 (BioGRID) [PMID 31871319]; VASN (BioGRID) [PMID 31871319]; VWA5A (BioGRID) [PMID 26598620]; WDR6 (BioGRID) [PMID 31871319]; WNT6 (BioGRID) [PMID 26598620]; WWP2 (BioGRID) [PMID 31871319]; XPA (BioGRID) [PMID 26598620]; XPOT (BioGRID) [PMID 31871319]; XPR1 (BioGRID) [PMID 31871319].
RHOU interacts with YES1 (BioGRID) [PMID 31871319]; YKT6 (BioGRID) [PMID 31871319]; ZDHHC5 (BioGRID) [PMID 31871319]; ZDHHC8 (BioGRID) [PMID 31871319]; ZFAND2B (BioGRID) [PMID 26598620]; ZFP64 (BioGRID) [PMID 26598620]; ZFYVE16 (BioGRID) [PMID 31871319]; ZKSCAN7 (BioGRID) [PMID 26598620]; ZNF117 (BioGRID) [PMID 26598620]; ZNF177 (BioGRID) [PMID 26598620]; ZNF20 (BioGRID) [PMID 26598620]; ZNF569 (BioGRID) [PMID 26598620]; ZNF625 (BioGRID) [PMID 26598620]; ZNF747 (BioGRID) [PMID 26598620]; ZNF84 (BioGRID) [PMID 26598620].